PMC1410746 F3
Homo sapiens, Enrichr library PFOCR Pathways 2023

Study: PMC1410746
Set type: genes read from a pathway figure of a published paper
Resource: https://pfocr.wikipathways.org/

Genes (9):
EGFR, SOST, GRB2, ELK1, MAP2, MBP, EGF, ERBB2, NRAS
